Module: cell cycle (II) (M4.10)
Species: Homo sapiens
Database: Blood transcription modules (Li and others, 2014)

Genes (14):
BRCA1, CCNB1, CCNB2, CCNE1, CCNE2, CDC25A, CDK1, CHEK1, DTL, GINS2, MELK, PERP, RRM2, STEAP3
